microRNA set: PAN2
Species: Homo sapiens
Database: miEAA, NPInter precursor

microRNAs (3):
hsa-mir-24-1 hsa-mir-6807 hsa-mir-222
